Organism: Homo sapiens
Source: Enrichr library Rare Diseases GeneRIF Gene Lists
Set type: genes associated with a disease
Resource: https://www.ncbi.nlm.nih.gov/gene/about-generif

Genes (175):
NR0B1, BDNF, WNT7A, ZDHHC9, PEX6, SLC6A4, APP, HTT, PEX1, TH, GABRA1, BRWD3, PAK3, DLG4, APPL1, HOXA1, GABBR1, NHS, WNK3, SLC9A6, TFAP2A, HNRNPA2B1, ATP7A, EML1, RPL10,
EIF2S3, WDR62, SMARCE1, TARDBP, KHDRBS1, ASCL1, PAFAH1B1, MBD5, BHLHA9, GUSB, NOS1, MED12, OPHN1, BMPR2, ADAM10, CHGA, SLC6A8, LIMK1, FOXG1, NDP, ARHGEF9, GPC3, AP1S2, RNU4ATAC, OFD1,
GRM1, KDM5C, MECP2, FGD1, PDHB, TP53, CDKL5, RAB40AL, AR, PTPN5, SHANK1, ARID1A, ALG13, PHF6, PHF8, CRHR1, AIFM1, FOS, DYM, GABRB3, DCX, EMX2, RGS6, ATXN1, CDKL4,
INHA, CUL4B, GDI1, APOE, CASK, DGKK, YWHAE, ATRX, UPF3B, SMC1A, CHRNA7, RAB39B, MSH6, CRK, CTCF, SMARCA4, AMER1, CPEB1, MTOR, GATM, CGGBP1, ARX, AFF2, LMNA, ARHGAP26,
ACTA1, DMD, SLC16A2, UBE3A, ACTB, PQBP1, AGAP2, AFF3, ARID1B, ABCD1, JUN, RCAN1, TWNK, DICER1, ATXN3, MMP9, BCOR, RTL1, FXR2, CHRDL1, PTEN, DMPK, CHGB, FXN, RPS6KA3,
NIPBL, FXR1, HDAC8, EZH2, MIR221, RLIM, LAMP2, L1CAM, SLC1A3, GRB2, VCX3A, PCDH19, MIR125A, MSH2, GRM5, MAOA, SMNDC1, SMN1, IL1RAPL1, ACTG1, NDEL1, GAMT, FMR1, KDM6A, PEX26,
CMAS, MID1, IL10, OCRL, EEF1A1, CYFIP2, ACOX1, ATN1, AMH, TDRD3, RAN, SMARCA2, SMARCB1, ZBTB14, BCAP31, AFF4, INPP5B, SOX3, EIF4E, AMMECR1, ACSL4, EDNRB, SMS, NXF5, FAM120C

Gene set: Mental retardation X-linked dysmorphism
